calcitonin family receptor activity
Homo sapiens, Gene Ontology annotations

Combining with any member of the calcitonin family (e.g. adrenomedullin, adrenomedullin 2 (intermedin), amylin, calcitonin and calcitonin gene-related peptides (CGRPs)) to initiate a change in cell activity.

Identifier: GO:0097642
Parent terms: is a G protein-coupled peptide receptor activity
Child terms with annotated genes: adrenomedullin receptor activity (3); calcitonin gene-related peptide receptor activity (4); calcitonin receptor activity (2); amylin receptor activity (3)
Aspect: molecular function
Evidence codes: IDA direct assay

Genes annotated directly (1):
- CALCR (calcitonin receptor): enables, IDA (part of adenylate cyclase-activating G protein-coupled receptor signaling pathway; part of amylin receptor 2 signaling pathway; has input GNAS) PMID:35324283

Further genes annotated to more specific terms (5):
CALCRL, CRCP, RAMP1, RAMP2, RAMP3
